Organism: Drosophila melanogaster
Source: FlyEnrichr library GO Biological Process GeneRIF
Set type: genes linked to the term through PubMed papers that mention both

Genes (20):
Su(var)205, Nek2, wg, Uch, Egfr, ebi, BEAF-32, eya, hpo, ban, bsk, Src64B, OSCP1, N, shn, parvin, Abl, Pvf1, Mcm10, tws

Gene list: regulation of retinal cell programmed cell death (GO:0046668)
